GO term: copper ion transmembrane transport
Species: Candida albicans SC5314
Database: Gene Ontology annotations
Description: The directed movement of copper cation across a membrane.
Identifier: GO:0035434
Synonyms: copper cation transmembrane transport; copper ion membrane transport
Parent terms: is a copper ion transport; is a monoatomic cation transmembrane transport
Aspect: biological process
Evidence codes: IBA biological aspect of ancestor; IEA electronic annotation

Genes annotated directly (2):
- CTR1 (high-affinity Cu transporter): acts upstream of or within, IEA | involved in, IBA
- CTR2 (low-affinity Cu transporter): acts upstream of or within, IEA | involved in, IBA
